Organism: Rattus norvegicus
Source: Gene Ontology annotations
Aspect: biological process
Evidence codes: IEA electronic annotation; IEP expression pattern

Genes annotated directly (1):
- Pdgfrb (platelet derived growth factor receptor beta): involved in, IEP PMID:10734101; IEA

Further genes annotated to more specific terms (2):
Pdgfra Tcf21

GO term: metanephric glomerulus morphogenesis
The process in which the anatomical structures of the metanephric glomerulus are generated and organized. The metanephric glomerulus is a capillary tuft surrounded by Bowman's capsule in nephrons of the vertebrate kidney, or metanephros.
Identifier: GO:0072275
Parent terms: is a glomerulus morphogenesis; part of metanephric glomerulus development
Child terms with annotated genes: metanephric glomerulus vasculature morphogenesis (3)
